Gene set: SW756
Species: Homo sapiens
Database: Harmonizome dataset Sanger Dependency Map Cancer Cell Line Proteomics
Description: cell line derived from Cervical Carcinoma Tumour (Cell Model Passports, SIDM01174)
Link: https://cellmodelpassports.sanger.ac.uk/passports/SIDM01174
Set type: cell line
Association: gene-cell line associations by differential expression of genes across cell lines
Measurement: protein expression by mass spectrometry

Higher abundance (99):
- ACSS2 (acyl-CoA synthetase short chain family member 2)
- AFF2 (ALF transcription elongation factor 2)
- AHDC1 (AT-hook DNA binding motif containing 1)
- ANXA13 (annexin A13)
- AP3S1 (adaptor related protein complex 3 subunit sigma 1)
- BAZ1B (bromodomain adjacent to zinc finger domain 1B)
- BCL2L1 (BCL2 like 1)
- BNIP3 (BCL2 interacting protein 3)
- BOD1L1 (biorientation of chromosomes in cell division 1 like 1)
- BUD31 (BUD31 spliceosome associated protein)
- CACNA2D2 (calcium voltage-gated channel auxiliary subunit alpha2delta 2)
- CALCOCO1 (calcium binding and coiled-coil domain 1)
- CBLL1 (Cbl proto-oncogene like 1)
- CCDC117 (coiled-coil domain containing 117)
- CDCA7L (cell division cycle associated 7 like)
- CDS1 (CDP-diacylglycerol synthase 1)
- CSE1L (chromosome segregation 1 like)
- CSRP1 (cysteine and glycine rich protein 1)
- CXCL11 (C-X-C motif chemokine ligand 11)
- DDX3X (DEAD-box helicase 3 X-linked)
- DEK (DEK proto-oncogene)
- DIMT1 (DIM1 rRNA methyltransferase and ribosome maturation factor)
- DUSP11 (dual specificity phosphatase 11)
- DYNLL1 (dynein light chain LC8-type 1)
- DYNLRB1 (dynein light chain roadblock-type 1)
- EFTUD2 (elongation factor Tu GTP binding domain containing 2)
- EPS8L3 (EPS8 signaling adaptor L3)
- FLOT2 (flotillin 2)
- FUCA2 (alpha-L-fucosidase 2)
- GANAB (glucosidase II alpha subunit)
- GAPVD1 (GTPase activating protein and VPS9 domains 1)
- GLB1 (galactosidase beta 1)
- GPKOW (G-patch domain and KOW motifs)
- GTF2F2 (general transcription factor IIF subunit 2)
- GTF2I (general transcription factor IIi)
- GTF3C2 (general transcription factor IIIC subunit 2)
- GUSB (glucuronidase beta)
- HEXA (hexosaminidase subunit alpha)
- HEXIM1 (HEXIM P-TEFb complex subunit 1)
- HMGN2 (high mobility group nucleosomal binding domain 2)
- HNRNPUL1 (heterogeneous nuclear ribonucleoprotein U like 1)
- IFRD1 (interferon related developmental regulator 1)
- JUNB (JunB proto-oncogene, AP-1 transcription factor subunit)
- KPNA6 (karyopherin subunit alpha 6)
- KRT16 (keratin 16)
- MAFF (MAF bZIP transcription factor F)
- MED10 (mediator complex subunit 10)
- MED12 (mediator complex subunit 12)
- MMS19 (MMS19 cytosolic iron-sulfur assembly component)
- MON2 (MON2 regulator of endosome-to-Golgi trafficking)
- MPHOSPH8 (M-phase phosphoprotein 8)
- MRGBP (MRG domain binding protein)
- NAB2 (NGFI-A binding protein 2)
- NVL (nuclear VCP like)
- OLFM4 (olfactomedin 4)
- P4HTM (prolyl 4-hydroxylase, transmembrane)
- PARP14 (poly(ADP-ribose) polymerase family member 14)
- PGM3 (phosphoglucomutase 3)
- PHIP (PHIP subunit of CUL4-Ring ligase complex)
- PLP2 (proteolipid protein 2)
- POLG (DNA polymerase gamma, catalytic subunit)
- PPWD1 (peptidylprolyl isomerase domain and WD repeat containing 1)
- PQBP1 (polyglutamine binding protein 1)
- PRAF2 (PRA1 domain family member 2)
- PRKCI (protein kinase C iota)
- PRKDC (protein kinase, DNA-activated, catalytic subunit)
- PRP4K (pre-mRNA processing factor kinase PRP4K)
- PRPF6 (pre-mRNA processing factor 6)
- PRPF8 (pre-mRNA processing factor 8)
- PTGS1 (prostaglandin-endoperoxide synthase 1)
- RAD21 (RAD21 cohesin complex component)
- RALY (RALY heterogeneous nuclear ribonucleoprotein)
- RBBP7 (RB binding protein 7, chromatin remodeling factor)
- RBM39 (RNA binding motif protein 39)
- RIF1 (replication timing regulatory factor 1)
- RPRD1B (regulation of nuclear pre-mRNA domain containing 1B)
- SAP30 (Sin3A associated protein 30)
- SEC31B (SEC31 homolog B, COPII component)
- SERPINB3 (serpin family B member 3)
- SF3B6 (splicing factor 3b subunit 6)
- SHMT1 (serine hydroxymethyltransferase 1)
- SNRNP200 (small nuclear ribonucleoprotein U5 subunit 200)
- SNRNP40 (small nuclear ribonucleoprotein U5 subunit 40)
- SPAG1 (sperm associated antigen 1)
- SUPT6H (SPT6 homolog, histone chaperone and transcription elongation factor)
- SYAP1 (synapse associated protein 1)
- SYNE1 (spectrin repeat containing nuclear envelope protein 1)
- TBC1D10A (TBC1 domain family member 10A)
- TBC1D10B (TBC1 domain family member 10B)
- TIMP1 (TIMP metallopeptidase inhibitor 1)
- TOMM34 (translocase of outer mitochondrial membrane 34)
- TOP1 (DNA topoisomerase I)
- TRIP12 (thyroid hormone receptor interactor 12)
- TSPYL1 (TSPY like 1)
- U2AF2 (U2 small nuclear RNA auxiliary factor 2)
- UBE2C (ubiquitin conjugating enzyme E2 C)
- USP11 (ubiquitin specific peptidase 11)
- WBP11 (WW domain binding protein 11)
- YBX3 (Y-box binding protein 3)

Lower abundance (96):
- PYCR1 (pyrroline-5-carboxylate reductase 1)
- FTH1 (ferritin heavy chain 1)
- TSR2 (TSR2 ribosome maturation factor)
- DCTPP1 (dCTP pyrophosphatase 1)
- PKN1 (protein kinase N1)
- MRPS6 (mitochondrial ribosomal protein S6)
- ANAPC4 (anaphase promoting complex subunit 4)
- BKGD (beta-keto-L-gulonate decarboxylase)
- PLEK (pleckstrin)
- SPIN4 (spindlin family member 4)
- PODXL2 (podocalyxin like 2)
- ACOT13 (acyl-CoA thioesterase 13)
- AKAP13 (A-kinase anchoring protein 13)
- TMEM9 (transmembrane protein 9)
- CDK13 (cyclin dependent kinase 13)
- GALNT7 (polypeptide N-acetylgalactosaminyltransferase 7)
- GLUL (glutamate-ammonia ligase)
- AGPAT1 (1-acylglycerol-3-phosphate O-acyltransferase 1)
- MYO19 (myosin XIX)
- TRNT1 (tRNA nucleotidyl transferase 1)
- ALOX15 (arachidonate 15-lipoxygenase)
- BRI3 (brain protein I3)
- BLTP2 (bridge-like lipid transfer protein family member 2)
- BRK1 (BRICK1 subunit of SCAR/WAVE actin nucleating complex)
- GCDH (glutaryl-CoA dehydrogenase)
- KIF13A (kinesin family member 13A)
- FER1L4 (fer-1 like family member 4 (pseudogene))
- GSTZ1 (glutathione S-transferase zeta 1)
- TRMT61A (tRNA methyltransferase 61A)
- EDIL3 (EGF like and discoidin domains 3)
- NOMO1 (NODAL modulator 1)
- CCDC51 (coiled-coil domain containing 51)
- TIMMDC1 (translocase of inner mitochondrial membrane domain containing 1)
- SNX33 (sorting nexin 33)
- LIN7C (lin-7 cell polarity scaffold C)
- MACROD1 (mono-ADP ribosylhydrolase 1)
- TAOK3 (TAO kinase 3)
- DCC (DCC netrin 1 receptor)
- PPM1E (protein phosphatase, Mg2+/Mn2+ dependent 1E)
- TYMP (thymidine phosphorylase)
- MCUR1 (mitochondrial calcium uniporter regulator 1)
- MDN1 (midasin AAA ATPase 1)
- TPST1 (tyrosylprotein sulfotransferase 1)
- LOC105371966
- GAB1 (GRB2 associated binding protein 1)
- ADAM10 (ADAM metallopeptidase domain 10)
- MAP2 (microtubule associated protein 2)
- TMEM205 (transmembrane protein 205)
- LPCAT2 (lysophosphatidylcholine acyltransferase 2)
- RIPK2 (receptor interacting serine/threonine kinase 2)
- SKA3 (spindle and kinetochore associated complex subunit 3)
- FILIP1 (filamin A interacting protein 1)
- CPQ (carboxypeptidase Q)
- DCAF16 (DDB1 and CUL4 associated factor 16)
- STXBP6 (syntaxin binding protein 6)
- PLEKHA7 (pleckstrin homology domain containing A7)
- SCO2 (synthesis of cytochrome C oxidase 2)
- MRPL32 (mitochondrial ribosomal protein L32)
- SPC25 (SPC25 component of NDC80 kinetochore complex)
- TERF2IP (TERF2 interacting protein)
- LACTB (lactamase beta)
- VPS13C (vacuolar protein sorting 13 homolog C)
- KIF1C (kinesin family member 1C)
- TIMM9 (translocase of inner mitochondrial membrane 9)
- STXBP2 (syntaxin binding protein 2)
- GTSE1 (G2 and S-phase expressed 1)
- UTP23 (UTP23 small subunit processome component)
- SIGMAR1 (sigma receptor chaperone 1)
- MDP1 (magnesium dependent phosphatase 1)
- LAMTOR1 (late endosomal/lysosomal adaptor, MAPK and MTOR activator 1)
- C11orf68 (chromosome 11 open reading frame 68)
- BCL2L13 (BCL2 like 13)
- DNAJA3 (DnaJ heat shock protein family (Hsp40) member A3)
- MGMT (O-6-methylguanine-DNA methyltransferase)
- MRPS15 (mitochondrial ribosomal protein S15)
- RAB6A (RAB6A, member RAS oncogene family)
- ECSIT (ECSIT signaling integrator)
- NAT14 (N-acetyltransferase 14 (putative))
- NDUFB6 (NADH:ubiquinone oxidoreductase subunit B6)
- TPRN (taperin)
- TOMM6 (translocase of outer mitochondrial membrane 6)
- EIF2B5 (eukaryotic translation initiation factor 2B subunit epsilon)
- STAU1 (staufen double-stranded RNA binding protein 1)
- PPIL2 (peptidylprolyl isomerase like 2)
- HAUS1 (HAUS augmin like complex subunit 1)
- APP (amyloid beta precursor protein)
- WDR3 (WD repeat domain 3)
- BDH1 (3-hydroxybutyrate dehydrogenase 1)
- EIF4A2 (eukaryotic translation initiation factor 4A2)
- INTS5 (integrator complex subunit 5)
- CD48 (CD48 molecule)
- ECH1 (enoyl-CoA hydratase 1)
- NLN (neurolysin)
- LRCH4 (leucine rich repeats and calponin homology domain containing 4)
- MAPK9 (mitogen-activated protein kinase 9)
- BZW2 (basic leucine zipper and W2 domains 2)
